Organism: Pseudomonas aeruginosa PAO1
Source: Gene Ontology annotations
Aspect: molecular function
Evidence codes: IEA electronic annotation

Genes annotated directly (1):
- sth: enables, IEA

GO term: NAD(P)+ transhydrogenase (Si-specific) activity
Catalysis of the reaction: NADPH + NAD+ = NADP+ + NADH.
Identifier: GO:0003957
Synonyms: NAD(P) transhydrogenase (B-specific) activity; NAD(P)+ transhydrogenase (B-specific) activity
Parent terms: is a oxidoreductase activity, acting on NAD(P)H as acceptor
